# Recurrent respiratory papillomatosis

Organism: Homo sapiens
Source: Enrichr library Rare Diseases AutoRIF Gene Lists
Set type: genes associated with a disease
Resource: https://amp.pharm.mssm.edu/geneshot/

Genes (115):
- AFP (alpha fetoprotein)
- AGL (amylo-alpha-1,6-glucosidase and 4-alpha-glucanotransferase)
- AKR1C3 (aldo-keto reductase family 1 member C3)
- ALG1 (ALG1 chitobiosyldiphosphodolichol beta-mannosyltransferase)
- ALK (ALK receptor tyrosine kinase)
- APC (APC regulator of Wnt signaling pathway)
- B3GNT4 (UDP-GlcNAc:betaGal beta-1,3-N-acetylglucosaminyltransferase 4)
- BAD (BCL2 associated agonist of cell death)
- BAK1 (BCL2 antagonist/killer 1)
- BCR (BCR activator of RhoGEF and GTPase)
- BID (BH3 interacting domain death agonist)
- BIRC5 (baculoviral IAP repeat containing 5)
- C3 (complement C3)
- CASP3 (caspase 3)
- CCL1 (C-C motif chemokine ligand 1)
- CCL17 (C-C motif chemokine ligand 17)
- CCL18 (C-C motif chemokine ligand 18)
- CCL20 (C-C motif chemokine ligand 20)
- CCL22 (C-C motif chemokine ligand 22)
- CD19 (CD19 molecule)
- CD27 (CD27 molecule)
- CD274 (CD274 molecule)
- CD28 (CD28 molecule)
- CD4 (CD4 molecule)
- CD40 (CD40 molecule)
- CD69 (CD69 molecule)
- CD86 (CD86 molecule)
- CDH1 (cadherin 1)
- CDK2 (cyclin dependent kinase 2)
- CDK4 (cyclin dependent kinase 4)
- CDKN1A (cyclin dependent kinase inhibitor 1A)
- CDKN2A (cyclin dependent kinase inhibitor 2A)
- CDKN2B (cyclin dependent kinase inhibitor 2B)
- CIT (citron rho-interacting serine/threonine kinase)
- CLC (Charcot-Leyden crystal galectin)
- CTNNB1 (catenin beta 1)
- CXCR5 (C-X-C motif chemokine receptor 5)
- DAPK2 (death associated protein kinase 2)
- DPM1 (dolichyl-phosphate mannosyltransferase subunit 1, catalytic)
- EGFR (epidermal growth factor receptor)
- ELF1 (E74 like ETS transcription factor 1)
- EXT1 (exostosin glycosyltransferase 1)
- FAS (Fas cell surface death receptor)
- FOXA1 (forkhead box A1)
- FOXP3 (forkhead box P3)
- FUT8 (fucosyltransferase 8)
- GAL (galanin and GMAP prepropeptide)
- GALE (UDP-galactose-4-epimerase)
- GALT (galactose-1-phosphate uridylyltransferase)
- GAN (gigaxonin)
- GATA1 (GATA binding protein 1)
- GLB1 (galactosidase beta 1)
- GP5 (glycoprotein V platelet)
- GP6 (glycoprotein VI platelet)
- GSTP1 (glutathione S-transferase pi 1)
- HBD (hemoglobin subunit delta)
- HEXB (hexosaminidase subunit beta)
- HGD (homogentisate 1,2-dioxygenase)
- HIC1 (HIC ZBTB transcriptional repressor 1)
- HLA-A (major histocompatibility complex, class I, A)
- HLA-DQA1 (major histocompatibility complex, class II, DQ alpha 1)
- HLA-DQB1 (major histocompatibility complex, class II, DQ beta 1)
- HLA-DRA (major histocompatibility complex, class II, DR alpha)
- HLA-DRB1 (major histocompatibility complex, class II, DR beta 1)
- HS3ST3A1 (heparan sulfate-glucosamine 3-sulfotransferase 3A1)
- IL10 (interleukin 10)
- IL13 (interleukin 13)
- IL18 (interleukin 18)
- IL21 (interleukin 21)
- IL32 (interleukin 32)
- IL36G (interleukin 36 gamma)
- IRF1 (interferon regulatory factor 1)
- IRF2 (interferon regulatory factor 2)
- KIR2DS1 (killer cell immunoglobulin like receptor, two Ig domains and short cytoplasmic tail 1)
- KIR2DS5 (killer cell immunoglobulin like receptor, two Ig domains and short cytoplasmic tail 5)
- KIR3DS1 (killer cell immunoglobulin like receptor, three Ig domains and short cytoplasmic tail 1)
- KIT (KIT proto-oncogene, receptor tyrosine kinase)
- LIPA (lipase A, lysosomal acid type)
- MAK (male germ cell associated kinase)
- MAL (mal, T cell differentiation protein (MAL blood group))
- MCM2 (minichromosome maintenance complex component 2)
- MKI67 (marker of proliferation Ki-67)
- NODAL (nodal growth differentiation factor)
- PDCD1 (programmed cell death 1)
- PDCD1LG2 (programmed cell death 1 ligand 2)
- PEX1 (peroxisomal biogenesis factor 1)
- PEX3 (peroxisomal biogenesis factor 3)
- POLE (DNA polymerase epsilon, catalytic subunit)
- POR (cytochrome p450 oxidoreductase)
- PRL (prolactin)
- PRLR (prolactin receptor)
- PTGS1 (prostaglandin-endoperoxide synthase 1)
- PTGS2 (prostaglandin-endoperoxide synthase 2)
- PTS (6-pyruvoyltetrahydropterin synthase)
- RAC1 (Rac family small GTPase 1)
- RAN (RAN, member RAS oncogene family)
- REN (renin)
- SAMD9 (sterile alpha motif domain containing 9)
- SRI (sorcin)
- STAT3 (signal transducer and activator of transcription 3)
- TAP1 (transporter 1, ATP binding cassette subfamily B member)
- TAT (tyrosine aminotransferase)
- TF (transferrin)
- TIMP3 (TIMP metallopeptidase inhibitor 3)
- TLR2 (toll like receptor 2)
- TLR3 (toll like receptor 3)
- TLR4 (toll like receptor 4)
- TLR9 (toll like receptor 9)
- TMC6 (transmembrane channel like 6)
- TNF (tumor necrosis factor)
- TOP2A (DNA topoisomerase II alpha)
- TP53 (tumor protein p53)
- UGCG (UDP-glucose ceramide glucosyltransferase)
- VHL (von Hippel-Lindau tumor suppressor)
- XIAP (X-linked inhibitor of apoptosis)
